Organism: Homo sapiens
Source: Enrichr library DisGeNET
Set type: genes associated with a disease
Resource: https://www.disgenet.org

Genes (76):
- ACACA (acetyl-CoA carboxylase alpha)
- ACVR1B (activin A receptor type 1B)
- APPL2 (adaptor protein, phosphotyrosine interacting with PH domain and leucine zipper 2)
- ATAD2 (ATPase family AAA domain containing 2)
- BMS1 (BMS1 ribosome biogenesis factor)
- BNIP3 (BCL2 interacting protein 3)
- BRAF (B-Raf proto-oncogene, serine/threonine kinase)
- CCR2 (C-C motif chemokine receptor 2)
- CDKN1B (cyclin dependent kinase inhibitor 1B)
- CENPA (centromere protein A)
- CXCL3 (C-X-C motif chemokine ligand 3)
- EGFR (epidermal growth factor receptor)
- EPHA2 (EPH receptor A2)
- EWSR1 (EWS RNA binding protein 1)
- EZR (ezrin)
- FASN (fatty acid synthase)
- FOXQ1 (forkhead box Q1)
- GLI1 (GLI family zinc finger 1)
- HIF1A (hypoxia inducible factor 1 subunit alpha)
- IGF1R (insulin like growth factor 1 receptor)
- IGF2BP1 (insulin like growth factor 2 mRNA binding protein 1)
- IGF2BP3 (insulin like growth factor 2 mRNA binding protein 3)
- IL2RA (interleukin 2 receptor subunit alpha)
- IL4R (interleukin 4 receptor)
- ISG20 (interferon stimulated exonuclease gene 20)
- KRAS (KRas proto-oncogene, GTPase)
- LGALS1 (galectin 1)
- MIR17 (microRNA 17)
- MIR221 (microRNA 221)
- MIR222 (microRNA 222)
- MIR31 (microRNA 31)
- MIR375 (microRNA 375)
- MIR885 (microRNA 885)
- MMP9 (matrix metallopeptidase 9)
- MPO (myeloperoxidase)
- MSC (musculin)
- MT-CO2 (mitochondrially encoded cytochrome c oxidase II)
- MTDH (metadherin)
- MUC1 (mucin 1, cell surface associated)
- MYC (MYC proto-oncogene, bHLH transcription factor)
- MYO10 (myosin X)
- NME1 (NME/NM23 nucleoside diphosphate kinase 1)
- NOS2 (nitric oxide synthase 2)
- NOTCH1 (notch receptor 1)
- NRTN (neurturin)
- ODC1 (ornithine decarboxylase 1)
- P2RX7 (purinergic receptor P2X 7)
- PCA3 (prostate cancer associated 3)
- PHGDH (phosphoglycerate dehydrogenase)
- PIK3CA (phosphatidylinositol-4,5-bisphosphate 3-kinase catalytic subunit alpha)
- PIK3CB (phosphatidylinositol-4,5-bisphosphate 3-kinase catalytic subunit beta)
- PIK3CD (phosphatidylinositol-4,5-bisphosphate 3-kinase catalytic subunit delta)
- PIK3CG (phosphatidylinositol-4,5-bisphosphate 3-kinase catalytic subunit gamma)
- PKM (pyruvate kinase M1/2)
- PLG (plasminogen)
- PLPP1 (phospholipid phosphatase 1)
- PTEN (phosphatase and tensin homolog)
- PTGS2 (prostaglandin-endoperoxide synthase 2)
- PTH1R (parathyroid hormone 1 receptor)
- PTHLH (parathyroid hormone like hormone)
- RET (ret proto-oncogene)
- SATB1 (SATB homeobox 1)
- SATB2 (SATB homeobox 2)
- SETD2 (SET domain containing 2, histone lysine methyltransferase)
- SIRT7 (sirtuin 7)
- SMUG1 (single-strand-selective monofunctional uracil-DNA glycosylase 1)
- SPHK1 (sphingosine kinase 1)
- SRGN (serglycin)
- SST (somatostatin)
- TNFRSF11A (TNF receptor superfamily member 11a)
- TP53 (tumor protein p53)
- VANGL2 (VANGL planar cell polarity protein 2)
- VIPR1 (vasoactive intestinal peptide receptor 1)
- XRCC5 (X-ray repair cross complementing 5)
- YAP1 (Yes1 associated transcriptional regulator)
- ZEB1 (zinc finger E-box binding homeobox 1)

Set: aggressive cancer
